D-glucosamine catabolic process
Danio rerio, Gene Ontology annotations

The chemical reactions and pathways resulting in the breakdown of glucosamine (2-amino-2-deoxyglucopyranose), an aminodeoxysugar that occurs in combined form in chitin.

Identifier: GO:0006043
Synonyms: chitosamine catabolic process; chitosamine catabolism; glucosamine breakdown; glucosamine catabolic process; glucosamine catabolism; glucosamine degradation
Parent terms: is a D-glucosamine metabolic process; is a glucosamine-containing compound catabolic process
Aspect: biological process
Evidence codes: IBA biological aspect of ancestor

Genes annotated directly (1):
- gnpda2 (glucosamine-6-phosphate deaminase 2): involved in, IBA
